ONECUT1 (one cut homeobox 1)
Homo sapiens, ChEA3 tissue library, urinary

Content: genes co-expressed with the factor in samples of this tissue

Co-expressed genes (300):
MUC5B, ST8SIA3, FKBP1AP2, RP11-400G3.3, RP11-405P11.1, TM4SF4, CYP2C19, RP11-464I4.1, RPL23AP22, RPL24P8, GREM2, SLC26A3, RP11-692C24.3, CYP2C58P, MAS1L, CAB39P1, RP11-467I20.4, ANXA13, GC, GLP2R, MUCL3, IGSF10, FGF19, SLC47A1P1, CHRDL2,
RP11-522B15.1, CHST4, CCDC141, FYTTD1P1, CCKAR, RP11-134C1.1, RP11-358D17.1, ABI3BP, AKAP6, BAAT, PLD1, SLC17A4, MYOM1, RP11-379I19.2, NR1I2, HMGB3P32, DMD, CTA-298G8.2, NPC1L1, MRPS36P4, RP11-647P12.2, TXNP5, LGALS4, SORBS1, TRAJ30,
OR2U1P, CYP2C9, RBM22P5, CYP2C8, PPP1R12B, RUNX1T1, DLGAP1, MESTP4, CCDC3, RP11-795J1.2, RP11-550A9.1, SPACA5, ADRA2A, RP11-690D19.4, APOD, AC000111.4, RP11-400G3.5, ANXA4, SH3D19, APOB, RP13-644M16.3, AC000374.1, MS4A8, PZP, SYNPO2,
MUC6, NPM1P45, RP11-509P12.1, BOLA3P1, CADPS, OR56B1, ADGRD1, PCDHAC2, RP11-1267H10.1, PHB1P2, MUC3A, OR2B4P, RYR2, CCL21, RP11-52B19.1, ABCA8, RP11-456J20.2, C6, FBXO32, RP11-404G16.2, TRAJ17, B3GALT2, DMAC1P1, OR7E7P, MFAP4,
FHL5, ADAM28, AC104978.1, CPED1, CTNND2, MTND4P19, SPARCL1, CHRM2, SLC5A1, CTD-2343P13.1, GOLGA5P1, RSL24D1P8, GIMD1, F9, HTR4, NXF3, RBBP8P1, LSM1P1, MOGAT1, OR2G1P, RP11-415I12.2, F5, PTGDR, RP11-485O14.1, NMNAT2,
SOX5, SH3RF2, CARNS1, RP11-98H4.1, PSMC1P9, AC005351.1, SF3A3P2, RP5-1046G13.2, ABCA10, CPB2, RP4-673D20.5, GAPDHP47, POPDC2, CYBRD1, ANO3, PDLIM3, ST6GALNAC5, PLN, ZNF641, MUC13, BRD7P4, VNN1, TRBV7-7, CTD-2104P17.1, RP11-712B9.6,
CNTNAP5, DDX3P1, PRDM6, RP11-484D2.3, OR52U1P, PON1, FTLP15, AC008173.1, CES1P1, MUSK, TMCO5A, PTCH1, NANOGP5, RP11-312P21.2, NDFIP1P1, OR2A3P, GASK1A, SLC10A5, NEB, FCRL1, DDX18P1, PIK3C2G, MYOCD, SNRPGP20, RP11-278L15.6,
RPL36AP33, MTRNR2L8, ARHGEF9, CA13, FABP5P5, HDAC4, GRAP2, CDR1, SYT2, PGAM1P1, PIAS1, SLC28A2, BBS9, TUBAP4, ZEB1, SLC18A2, ITIH2, MTND4P20, MBL2, SIRPB1, PCDHAC1, TESPA1, CAP2P1, SMOC2, RPL21P123,
RP11-430H12.2, CA1, PCDHGB9P, OR7A5, RP11-330M2.3, RP11-702M1.2, TRAJ4, NFIA, RP11-220I1.4, FCRL3, CBLN1, AFF2, GTF3AP2, RP11-162G10.1, NPY6RP, ANTXR1, IRAG1, SGCD, UNC80, SLC19A3, BNC2, OTC, CTAGE3P, MRPL42P6, SLC12A2,
RP11-91P24.3, NANOGP4, SLC38A11, UTS2B, RP11-136F16.2, KRTAP5-5, ACTG2, BNIP3P3, TRBV26, ECM1, AC092642.1, HMGB1P23, CYP2C18, MROH2B, OR52B5P, ARHGAP21, MESTP1, RP11-395G17.1, CPS1, CTD-2183H9.7, FAM177B, GAB1, RP11-927P21.12, NIP7P3, MRTFB,
TMEFF2, RALGAPA1P1, RP11-35N6.6, RP11-1319K7.1, RP11-195E2.2, BTNL3, ADH4, MYO1A, TMOD2, METTL24, SPDYE21, SPON1, PIWIL4, PIGCP1, RP11-359P18.8, MAS1LP1, LHFPL6, GLT8D2, RP11-204M4.1, TRPC3, NHSL2, FAM13C, BRD10, LSAMP, RPS20P20,
RP1L1, ARG1, TRAJ10, ZNF365, RP11-448K10.1, RP11-58O3.1, RP11-2A1.1, RP11-271K11.5, BCO2, PLIN1, TJP1, RP11-452D12.1, CDON, RPL7L1P10, STIM2, TCP11L1, RP11-309L24.6, PBX3, PCDHB18P, SLC16A1P1, ARHGEF6, FAM47E, TRBV7-8, PATE4, RP11-526K21.2
